Gene list: MP_ABNORMAL_PHOTORECEPTOR_OUTER_SEGMENT_SIZE
Species: Mus musculus
Database: MSigDB 2026.2.Mm, Mammalian Phenotype Ontology
Description: deviation from the average range of photoreceptor outer segment size for an organism
Exact source: MP:0020811

Members (77):
Agpat3, Arsg, Asrgl1, Atp1b2, Atp8a2, Atxn7, Bsg, C1qtnf5, Cabp4, Cep290, Cep78, Cerkl, Cfap418, Chd7, Chm, Cln8, Cngb1, Cngb3, Crb1, Crx, Cx3cr1, Cyp4v3, Elovl4, Epg5, Fam151b,
Fscn2, Gnat1, Gngt1, Grk1, Guca1a, Irs2, Kcnb1, Kcnv2, Lamb2, Lca5, Lrat, Lztfl1, Mdm1, Mef2d, Mfsd2a, Msi1, Mtnr1a, Naglu, Nphp4, Nr2e3, Nrl, Nxnl2, Oat, Pcare, Pde6a,
Pde6d, Pfdn5, Ppargc1a, Prcd, Prom1, Prph2, Ptpn6, Rab28, Rbp3, Rbp4, Rdh12, Rho, Rom1, Rp1, Rp1l1, Rpe65, Rpgr, Rs1, Sdccag8, Slc24a1, Slc4a7, Slc7a14, Stra6, Syne2, Tulp1,
Ush2a, Whrn
